Organism: Homo sapiens
Source: DSigDB
Evidence: kinase inhibitor profiling, Roche panel

Targets (4):
- AURKB (aurora kinase B): Ki 10.0 nM
- AURKA (aurora kinase A): Ki 7.94328 nM
- LYN (LYN proto-oncogene, Src family tyrosine kinase): Ki 3.98107 nM
- PTK6 (protein tyrosine kinase 6): Ki 12.5893 nM

Compound: Kinome_2020
